Organism: Sus scrofa
Source: Gene Ontology annotations
Aspect: molecular function
Evidence codes: EXP inferred from experiment; IEA electronic annotation

Genes annotated directly (1):
- TKFC: enables, EXP PMID:7831203; IEA

GO term: triokinase activity
Catalysis of the reaction: D-glyceraldehyde + ATP = D-glyceraldehyde 3-phosphate + ADP + 2 H+.
Identifier: GO:0050354
Parent terms: is a kinase activity; is a phosphotransferase activity, alcohol group as acceptor
